regulation of animal organ morphogenesis
Mus musculus, miEAA, miRPathDB GO Biological process mature

microRNAs (9):
- mmu-miR-135a-5p
- mmu-miR-135b-5p
- mmu-miR-142a-5p
- mmu-miR-23a-3p
- mmu-miR-23b-3p
- mmu-miR-503-5p
- mmu-miR-511-5p
- mmu-miR-532-5p
- mmu-miR-582-5p
